GO term: siRNA transcription
Species: Macaca mulatta
Database: Gene Ontology annotations
Description: The transcription of a small interfering RNA from an RNA template.
Identifier: GO:0140745
Parent terms: is a RNA-templated transcription
Aspect: biological process
Evidence codes: IEA electronic annotation

Genes annotated directly (1):
- TERT (telomerase reverse transcriptase): involved in, IEA
